# combined oxidative phosphorylation deficiency 38

Organism: Homo sapiens
Source: GenCC gene-disease validity submissions

Genes (1):
- MRPS14 (mitochondrial ribosomal protein S14): limited (unknown, Labcorp Genetics (formerly Invitae)) PMID:30358850; moderate (autosomal recessive, PanelApp Australia) PMID:30358850

Identifier: MONDO:0032712
